Organism: Danio rerio
Source: ZFIN single-gene phenotypes, by affected structure or process
Aspect: biological process

Genes whose perturbation gives this phenotype (2):
- creb3l2 (cAMP responsive element binding protein 3 like 2): (decreased process quality) creb3l2<m662/m662> (AB) ZDB-PUB-110713-27
- sec24d (SEC24 homolog D, COPII coat complex component): (increased rate) sec24d<m606/m606> (AB) ZDB-PUB-100511-10

Phenotype: collagen biosynthetic process
The chemical reactions and pathways resulting in the formation of collagen, any of a group of fibrous proteins of very high tensile strength that form the main component of connective tissue in animals. Collagen is highly enriched in glycine (some regions are 33% glycine) and proline, occurring predominantly as 3-hydroxyproline (about 20%).
Identifier: GO:0032964
Synonyms: collagen anabolism; collagen biosynthesis; collagen formation; collagen synthesis
Parent terms: is a biosynthetic process; is a collagen metabolic process
